Gene list: increased seminal vesicle weight
Species: Mus musculus (genes given as human orthologs)
Database: Harmonizome dataset MPO Gene-Phenotype Associations
Description: increase in the weight of one or both of the two folded, sac shaped, glands that is a diverticulum of the ductus deferens (Mammalian Phenotype Ontology, MP_0004909)
Link: http://www.informatics.jax.org/searches/Phat.cgi?id=MP:0004909
Set type: phenotype
Association: gene-phenotype associations from phenotyping studies of knockout mice
Measurement: association by various assays depending on phenotype

Genes (7):
AFF4 SULT1E1 PRLR LHCGR CXCR2 CHST8 CYP19A1
